# mir206

Organism: Homo sapiens
Source: Harmonizome dataset GeneRIF Biological Term Annotations
Set type: biological term
Association: gene-biological term associations from literature-supported statements describing functions of genes
Measurement: association by literature curation

Genes (23):
- BDNF (brain derived neurotrophic factor)
- BMP2 (bone morphogenetic protein 2)
- CCND1 (cyclin D1)
- CCND2 (cyclin D2)
- CDC42 (cell division cycle 42)
- CDK4 (cyclin dependent kinase 4)
- EGFR (epidermal growth factor receptor)
- ESR1 (estrogen receptor 1)
- FN1 (fibronectin 1)
- IL17A (interleukin 17A)
- MIR1-1 (microRNA 1-1)
- MIR1-2 (microRNA 1-2)
- MIR133A1 (microRNA 133a-1)
- MIR133B (microRNA 133b)
- MIR18A (microRNA 18a)
- MIR18B (microRNA 18b)
- MIR193B (microRNA 193b)
- MIR206 (microRNA 206)
- MIR21 (microRNA 21)
- MIR302C (microRNA 302c)
- NFE2L2 (NFE2 like bZIP transcription factor 2)
- OTX2 (orthodenticle homeobox 2)
- VAMP2 (vesicle associated membrane protein 2)
